# TBPL1 (TATA-box binding protein like 1)

Organism: Homo sapiens
Source: ChEA3 tissue library, colon
Content: genes co-expressed with the factor in samples of this tissue

Co-expressed genes (300):
GOLGA7, TBC1D31, NDUFB6, PSMD10, SPRTN, SBDSP1, ATF1, GTF2E1, SNAPC2, GDF9, RBX1, ZNF232, RP11-196G11.1, CWC22, ECD, INTS4, GTF3C5, ISCA1, OGFOD1, POLR2I, PIN1, EIF2B1, NELFE, FARS2, MARCHF3,
BOLA3, METTL14, ATP5MJ, C14orf119, NAA16, MRFAP1L1, SOCS4, RP11-244H3.4, SRPRB, DAD1, SDAD1, ANAPC10, CDPF1, OSGIN1, GARIN5A, CTC-487M23.8, BLOC1S4, ARL6IP6, TMEM187, SLC29A3, DR1, YIPF5, CENPM, PPP1R7, PIGF,
OSGEPL1, MRPL43, NOL7, FLAD1, FRG1, PEX14, MPV17, DDX49, EMC4, DDX20, GPN3, COPS5, MAD2L1BP, OTUB1, SPA17, RP11-77K12.1, C19orf53, RNF25, PLRG1, ZNF691, STX5, TIGAR, PRSS3, UQCC5, BORCS8-MEF2B,
F8A3, ABCC11, UFM1, TXNDC17, BFAR, COMMD7, RP11-79P5.10, COPS9, C1orf52, TBP, TENT2, CCDC159, MFSD8, POMK, HAUS7, CDADC1, CAAP1, PIBF1, SNRNP40, EXOSC3, DHX16, RBIS, NABP2, ORC3, DTNBP1,
RETREG3, BLOC1S2, RIT1, ZNF346, MAT2B, COMMD10, HIKESHI, ABHD13, ATP6AP1, TTC33, GSS, ATAT1, NDUFA12, DMAC1, SH3BGRL3, BRK1, ADRM1, DCAKD, PBDC1, NDUFA7, TRIP4, MIF4GD, ZCCHC10, ETFRF1, EEF1E1,
RP11-977G19.10, TMEM230, AK8, C1orf74, DUS4L, RTRAF, FSAF1, ALG6, ZNF226, SNU13, SAAL1, FKBP3, COA4, KGD4, MRPL22, ATP23, CHMP6, PDCL3, RP11-474G23.1, STK16, SUPT3H, SUB1, MCTS1, RPP25L, OXNAD1,
ACP1, CAMTA1, PEX16, ZNF706, GMCL1, AIFM2, SUPT7L, STX8, TMEM69, SS18L2, CISD1, MRPL44, UBL4A, JSRP1, COPE, GALT, RP11-561C5.4, RP11-371E8.4, TSLIG1, PSMD4, NDUFC2-KCTD14, SNX8, NPHP3-ACAD11, RNF146, ADGRF3,
UBE2E2, PIN4, ZSCAN16, GATB, TIMM9, PTPDC1, RP11-20I23.3, DNAJC17, STOML2, WASH3P, WDR83OS, ZNF576, AUP1, POLE2, AC104532.2, RNF5, IFI35, RPA3, METAP1, YIPF2, ATP6V0D1, FPGT, MORN2, KXD1, EAF2,
PEX11B, CPSF4, RGS10, ZNF687, CHAC2, ERCC8, TMSB4XP4, CHMP5, JPT1, ASCC1, UBE2L3, BRME1, RAD51B, C1orf210, SOD1, TMEM183A, COA5, FXYD5, GNG5, PCTP, NAA38, OST4, RP11-80H5.5, SNURF, NDUFAF4,
PIP4K2C, NRF1, LRRC24, SLC25A15, PIK3R4, ATP5PF, JOSD2, ZNF606, MIX23, PEDS1, DYNLRB1, TMEM143, PMF1-BGLAP, ABHD14B, TMEM70, FLYWCH2, B3GAT3, MSL2, MRPL33, PSMD8, DNAJC19, AC241585.1, POLR2K, ABHD8, BIN3,
ATP7A, DNAJC15, RP11-26J3.4, MRPL36, NDUFB1, C10orf95, TPST2, TIMMDC1, CCL15-CCL14, ZNF507, MIEN1, SIRT7, CMTM7, REEP4, BBS1, NDUFA3, TMEM258, RP5-874C20.8, CH507-9B2.1, SARNP, BABAM1, SLC25A3, PLPP6, RSBN1L, CCNT2,
ZFR, SLC35E2A, TTLL4, MCEE, C2orf76, TTC9C, C1D, MRPL34, RAB7A, MKRN2OS, TMED5, SF3B5, NDC1, NUDT2, SRP14, ELP4, DHRS4, UBE2L5, BID, SPATA2L, DCAF6, LYPLA2, EIF4G2, DYNLT2, DPM2
